Organism: Homo sapiens
Source: ChEA3, ENCODE ChIP-seq library
Content: genes bound by the factor in one ENCODE ChIP-seq experiment

Putative targets (1613):
AAGAB, AAMP, AARS1, AARS2, AASS, AATF, ABCA11P, ABCA7, ABCB8, ABHD11, ABHD2, ABHD8, ABT1, ACADSB, ACAP2, ACOT13, ACOT8, ACP1, ACTB, ACTL6B, ACTN1, ACTR1B, ACTR2, ACTR6, ACYP1,
ADAT2, ADGRL2, ADNP2, ADPGK, ADSS2, AEN, AFG1L, AGPAT4, AGPAT5, AIMP2, AKAP8L, AKR1B1, ALAD, ALDH4A1, ALG12, AMER1, AMN1, AMOTL1, AMZ2, ANAPC13, ANAPC16, ANGEL1, ANKMY1, ANKRD12, ANKRD27,
ANKRD39, ANKRD49, ANKS1A, ANKS3, ANP32A, AP1G1, AP1S1, AP2B1, AP3M1, AP3M2, AP4M1, AP5Z1, APBB2, APC2, APH1A, APLF, APLP2, APOOL, ARF1, ARHGAP19, ARHGAP19-SLIT1, ARHGAP5-AS1, ARIH1, ARL16, ARMC1,
ARNT, ARX, ASL, ASPH, ASPM, ATAD5, ATF6, ATF7IP, ATF7IP2, ATG13, ATG14, ATG9A, ATP2B4, ATP5F1B, ATP5IF1, ATP5MC3, ATP5MG, ATP5MK, ATP5PD, ATP6AP1, ATP6V0C, ATP6V0D1, ATP6V1E1, ATP6V1G1, ATPAF2,
ATR, ATRIP, ATXN1L, AUP1, AURKA, AURKB, AZIN1, AZIN2, BAD, BAG1, BBS10, BCL2L1, BCL6, BCL9, BCLAF1, BEX3, BFAR, BIN3, BIRC5, BIVM, BLM, BNIP2, BNIPL, BOLA1, BPGM,
BPNT1, BRCA1, BRF2, BRIP1, BSCL2, BTD, BTG1, BTN2A2, BTN2A3P, BUB1, BUB3, BUD13, BUD23, BUD31, BYSL, BZW1, C1D, C1QTNF6, CAB39L, CABIN1, CABYR, CALB1, CALCOCO1, CALCOCO2, CALCRL,
CALM1, CALM2, CALU, CAPN6, CAPNS1, CAPSL, CASC3, CASP2, CASP3, CASP8AP2, CASZ1, CAVIN1, CBX8, CCAR2, CCDC12, CCDC121, CCDC13, CCDC134, CCDC137, CCDC138, CCDC142, CCDC148, CCDC159, CCDC28B, CCDC51,
CCDC66, CCDC77, CCDC8, CCDC86, CCDC88A, CCNA2, CCNB1, CCNB2, CCNG1, CCNH, CCT2, CCT3, CCT5, CCT6A, CCT7, CD320, CD40, CD46, CDADC1, CDC20, CDC25C, CDC37, CDCA2, CDCA5, CDH1,
CDH10, CDK1, CDK16, CDK4, CDK5RAP2, CDK5RAP3, CDKL2, CDNF, CEBPG, CENPE, CENPK, CENPL, CENPO, CENPQ, CENPW, CEP152, CEP164, CEP70, CETN2, CFAP184, CFAP263, CFAP43, CFAP57, CFAP58, CFL1,
CGB1, CGRRF1, CHCHD2, CHCHD3, CHD8, CHKB, CHKB-CPT1B, CHMP1B, CIP2A, CIT, CITED4, CKAP2, CKAP2L, CKAP5, CLDN4, CLDN6, CLDND1, CLU, CNN2, CNNM3, CNTN4, CNTNAP5, COA3, COA4, COASY,
COG3, COG4, COG8, COPB2, COPE, COPS4, COQ5, COQ7, COQ8B, COX16, COX6B1, COX7B, CPEB3, CPNE4, CPSF2, CRADD, CRB1, CRBN, CREG1, CRELD1, CRK, CROT, CRTC2, CSNK2A1, CSRNP2,
CSRNP3, CSTF1, CTDSP2, CTNNB1, CTNND1, CTNS, CTSC, CTTNBP2NL, CTU2, CUEDC2, CUL2, CUL4A, CUX1, CUZD1, CWC15, CWC25, CWF19L1, CXXC4, CYB5A, CYB5R4, CYP51A1, CYTH2, DARS1, DARS2, DBF4B,
DCAF4, DCLRE1C, DCP1A, DCP1B, DCP2, DCTN5, DCTN6, DDB2, DDIT3, DDOST, DDX24, DDX39A, DDX46, DDX59, DENND2C, DEPTOR, DHCR24, DHCR7, DHDH, DHX15, DHX32, DHX33, DHX34, DHX35, DHX36,
DHX38, DHX40, DHX8, DHX9, DIAPH3, DICER1-AS1, DIDO1, DKKL1, DLGAP5, DLST, DMAP1, DNAH6, DNAI3, DNAJA1, DNAJA2, DNAJB9, DNAJC14, DNAJC28, DNAJC30, DNAL4, DNALI1, DNASE2, DNMT1, DNMT3A, DNPEP,
DOLK, DPF3, DPH2, DPH3, DPP3, DPP8, DPPA4, DPY19L3, DRAP1, DRC10, DRC12, DRG2, DROSHA, DSTYK, DUS4L, DUSP10, DVL2, DXO, DYNC2I2, DYNLRB1, DZANK1, E2F8, EAF2, EARS2, EBP,
ECSIT, EDEM3, EDF1, EEF2, EFCAB11, EFCAB6, EFHB, EHD1, EHD4, EIF1AD, EIF1AY, EIF2B2, EIF2B4, EIF2D, EIF3E, EIF3M, EIF4A1, EIF5, ELOVL6, ELP3, ELP4, EME2, ENO1-AS1, ENPP4, ENPP5,
ENTPD3-AS1, EPB41L5, EPCAM, EPG5, EPHA4, EPN3, EPRS1, ERCC5, ERCC8, ERI3, ERICH1, ERN1, ERO1B, ERP29, ERRFI1, ERV3-1, ESCO2, ESF1, ESS2, ETFDH, ETFRF1, ETV1, EXD3, EXOC4, EXOC6B,
EXOSC1, EXOSC4, EYA3, EZH2, FABP5P3, FAM120AOS, FAM13B, FAM185A, FAM204A, FAM32A, FAM86C1P, FANCA, FANCF, FASTKD3, FASTKD5, FAU, FBXL2, FBXL20, FBXL3, FBXL9P, FBXO21, FBXO22, FBXO34, FBXO46, FBXO47,
FDPS, FEV, FGD4, FGF12, FGF9, FH, FHIT, FHOD1, FIBP, FIZ1, FKBP10, FKBP3, FKBPL, FLACC1, FLAD1, FNBP4, FNTA, FOSL1, FOXJ1, FOXRED1, FOXRED2, FRG1, FRS2, FSBP, FTH1,
FTL, FUCA1, FUCA2, FUS, FXR1, GABRG1, GADD45A, GADD45G, GALM, GALNS, GBA1, GCA, GCC1, GCNT2, GDE1, GDI2, GEM, GEMIN5, GEMIN8P4, GFM1, GFM2, GFPT1, GGA2, GGCT, GGCX,
GHDC, GIN1, GINS1, GINS2, GINS4, GLA, GLO1, GLRA1, GLRA3, GLS2, GLYATL1, GLYR1, GNAL, GNAS-AS1, GNS, GOLGA1, GOLGB1, GOLM2, GOLPH3L, GOLT1B, GOPC, GORAB, GOT1, GPC6, GPHRA,
GPHRB, GPX4, GPX8, GRHL2, GRIPAP1, GRM2, GRN, GSR, GSTA4, GSTCD, GSTT1, GTF2A2, GTF2H1, GTF3C2, GTF3C3, GTF3C5, GUCY1B1, GUK1, GUSB, GUSBP1, H1-1, H1-4, H2AC15, H2AC17, H2AC25,
H2AJ, H2AZ1, H2AZ2, H2BC13, H2BC18, H3C10, H3C12, H3C6, H4C13, H4C16, H4C2, H4C3, H4C4, HAP1, HARBI1, HASPIN, HAT1, HBS1L, HDAC1, HEATR1, HIBADH, HIF1AN, HINFP, HINT3, HJURP,
HLA-L, HMBOX1, HMGA1, HMGB1, HMGN3, HMMR, HNRNPA1L2, HNRNPH1, HNRNPH2, HNRNPM, HOOK2, HOXA4, HPDL, HSD17B12, HSF2, HSPA2, HSPA9, HSPE1, HSPE1-MOB4, HTATSF1, HTT-AS, HUS1, HYCC1, HYDIN, IARS1,
IARS2, IBA57, ICE2, ID2, IDI1, IER3, IER5L, IFFO1, IFI27L1, IFRD2, IFT122, IFT140, IFT57, IGHMBP2, IL11RA, IL6ST, IMMP1L, IMMP2L, IMP3, IMPDH2, INCA1, INCENP, INKA2, INSIG1, INTS12,
INTS13, INTS5, IP6K2, IPO4, IPO7, IQCB1, IRAG1-AS1, IRF2, IRS2, IST1, ITGB1BP1, JADE1, JAKMIP2, JMJD8, JPT1, JUN, KANK3, KANSL2, KANSL3, KATNIP, KCNC3, KCTD20, KCTD21, KCTD5, KDELR1,
KDM4D, KDM5B, KHDC4, KIAA1143, KIDINS220, KIF14, KIF15, KIF16B, KIF20B, KIF22, KIFBP, KIZ, KLF10, KLF5, KLHDC3, KLHDC7A, KLHL25, KLHL31, KLHL4, KLLN, KPNA4, KPNA6, KRABD5, KRI1, KRR1,
KRT19, KYAT1, KYAT3, L3MBTL2, LACTB, LAMTOR1, LAMTOR2, LANCL1, LARS1, LARS2, LAS1L, LCA5, LDHB, LDLR, LGMN, LMAN2, LMAN2L, LMBR1L, LMCD1, LONP2, LOXL1, LRATD1, LRATD2, LRRC14, LRRC4C,
LRRC8A, LRRIQ1, LRRTM3, LRSAM1, LSG1, LSM1, LSM4, LTN1, LUC7L3, LUZP1, LZTFL1, MAD2L1BP, MAGOHB, MAK, MAP1LC3B, MAP2K3, MAP3K11, MAP3K13, MAP3K6, MAP9, MAPK9, MAPKBP1, MARCHF3, MARCHF5, MARCHF6,
MARCHF8, MARS1, MAST4, MAT2A, MAT2B, MBD2, MBIP, MBNL2, MCCC1, ME2, MECR, MED18, MED23, MED30, MED7, MED8, MEGF9, MEPCE, MESD, METTL14, METTL17, METTL2A, METTL9, MFN2, MGAT4B,
MICU1, MID1IP1, MIEN1, MINDY1, MIR1181, MIR1469, MIR3175, MIR3615, MIR3917, MIR4453HG, MIR4519, MIR564, MIR632, MIX23, MLF1, MLH1, MMAB, MMUT, MNAT1, MNS1, MOB1A, MPZL1, MRE11, MRPL1, MRPL16,
MRPL17, MRPL21, MRPL28, MRPL3, MRPL32, MRPL38, MRPL39, MRPL4, MRPL45, MRPL45P2, MRPL49, MRPS11, MRPS12, MRPS14, MRPS15, MRPS17, MRPS18C, MRPS23, MRPS24, MRPS27, MSH6, MSRB2, MTERF2, MTHFD1, MTHFD2,
MTRF1L, MTRR, MUS81, MXI1, MYL12A, MYSM1, MZT1, N4BP3, NADK, NADK2, NAF1, NAGA, NAP1L2, NAP1L3, NAP1L4, NAPA, NAXD, NBR2, NCAM1, NCAPH2, NCDN, NCOA3, NDST2, NDUFA12, NDUFA5,
NDUFA6, NDUFA7, NDUFAF1, NDUFB1, NDUFB3, NDUFB6, NEIL2, NEK10, NES, NET1, NEU1, NFE2L1, NFYB, NHERF1, NHP2, NID2, NIPA2, NKAP, NKAPP1, NKIRAS1, NLRP14, NME1-NME2, NME5, NMNAT1, NMT1,
NOAZFP, NOL12, NOL6, NOLC1, NOP53, NOP56, NOSIP, NOTCH2NLA, NPHP1, NPM3, NQO1, NR1H2, NSL1, NSUN7, NTMT1, NTMT2, NUAK2, NUCB2, NUCLEOLIN, NUDT16, NUDT16L2P, NUDT21, NUDT5, NUF2, NUFIP2,
NUP188, NUP62CL, NUP88, NUP93, NUP98, NUSAP1, NXF1, OAT, OCIAD1, OGFOD1, OGG1, OIP5, OIP5-AS1, OLMALINC, OPA1, ORC3, ORMDL1, OS9, OSBP, OSCP1, OTUD5, OTUD6B, OTUD7B, OTULINL, OVCA2,
PAAF1, PACRGL, PAF1, PAICS, PAK5, PALB2, PARS2, PAX2, PCCA, PCDH10, PCID2, PCLAF, PCNT, PCP4L1, PCYOX1, PCYT1A, PDCL, PDE4A, PDIA3, PDIA4, PDIA6, PDP2, PDRG1, PDSS2, PDZD7,
PEPD, PER1, PEX14, PEX16, PEX19, PEX3, PFAS, PFDN5, PGAP2, PGD, PHB1, PHETA1, PHKG2, PIGA, PIGL, PIGM, PIGN, PIK3IP1, PIK3R3, PILRB, PIM2, PIM3, PIN4, PINK1, PIP4K2B,
PIP4P2, PIP5KL1, PIPOX, PIWIL2, PLA2G6, PLCXD1, PLEKHA8, PLIN3, PLK2, PLPBP, PMEL, PMF1, PMF1-BGLAP, PMS2P4, PMVK, PNN, PNP, PNPO, PNRC1, PNRC2, POC1A, POC5, POFUT3, POGLUT2, POGZ,
POLD4, POLE, POLI, POLM, POLR1H, POLR2K, POLR3K, POP1, POP5, POR, POU2F3, PPIG, PPIH, PPM1K, PPP1R15A, PPP1R2, PPP1R35, PPP1R3C, PPP1R8, PPP3CB, PPP4R3A, PPP4R3B, PQBP1, PRDM10, PRDX2,
PRELID2, PRELID3A, PRIM1, PRKAB2, PRKCSH, PROSER1, PRPF40A, PRPF6, PRPF8, PRPS1, PRPSAP2, PRR13, PRR14L, PSMA2, PSMA3-AS1, PSMB3, PSMB7, PSMC3, PSMC6, PSMD13, PSMD4, PSMD8, PSME3IP1, PSMG4, PTCD2,
PTEN, PTGES3, PTK2B, PTRH2, PTTG1, PUM3, PURPL, PXMP4, PXT1, PYCR2, QRSL1, QTRT2, RAB2B, RAB39B, RAB40B, RAB5B, RAB5C, RAB8A, RABEPK, RABGAP1, RABL3, RACGAP1, RAD51AP2, RAD51B, RAD9B,
RAF1, RALGPS1, RANBP10, RANGAP1, RARA, RARS2, RASSF2, RBM14, RBM14-RBM4, RBM22, RBM23, RBM27, RBM28, RBM47, RBM8A, RBMS2, RBMX, RBMXL1, RBPJ, RCC1, RCN2, RDH11, RDH14, RECQL, RECQL5,
REEP4, RETSAT, RFC1, RFC2, RFX2, RGS5, RHOA, RIDA, RMDN3, RMND1, RMST, RNASEH2A, RNASEK, RND3, RNF10, RNF11, RNF141, RNF166, RNF4, RNF43, RNF7, RNU12, RPA2, RPIA, RPL10,
RPL11, RPL12, RPL14, RPL17, RPL22, RPL23, RPL24, RPL29, RPL3, RPL31, RPL32, RPL34, RPL35, RPL35A, RPL36AL, RPL37, RPL37A, RPL41, RPL5, RPL7A, RPL7L1, RPL9, RPLP0, RPN1, RPN2,
RPP14, RPPH1, RPS10, RPS10-NUDT3, RPS15, RPS15A, RPS19BP1, RPS20, RPS23, RPS24, RPS27, RPS29, RPS3, RPS4Y1, RPS6, RPS7, RPS8, RPSA, RPUSD3, RRM1, RRM2B, RRN3, RRP15, RSBN1, RSL1D1,
RSPO1, RSPO2, RTN4IP1, RWDD4, S100A13, SACK1D, SAP18, SAP30BP, SAP30L-AS1, SAR1B, SARNP, SASH1, SASS6, SAT2, SAXO6, SBDSP1, SCAND2P, SCAP, SCFD2, SCLY, SDC2, SEC14L1, SEC22A, SEC22B, SEC24C,
SEC31A, SECISBP2L, SELENOO, SEPHS2, SEPTIN10, SEPTIN9, SERP1, SESN2, SETMAR, SF1, SF3A3, SF3B5, SFXN3, SGO1, SGSM3, SH3RF2, SHCBP1, SIRT2, SIRT4, SIX1, SKIC3, SLC11A2, SLC17A5, SLC19A2, SLC25A16,
SLC25A3, SLC25A32, SLC25A37, SLC25A39, SLC25A4, SLC25A44, SLC26A2, SLC29A1, SLC29A2, SLC2A1, SLC2A12, SLC2A6, SLC30A6, SLC35A5, SLC37A4, SLC38A2, SLC39A1, SLC4A2, SLC6A6, SLC7A11, SLFN12, SLFN13, SLITRK4, SMAD2, SMARCAL1,
SMARCD2, SMG7-AS1, SMG8, SMOC1, SMPD2, SMPD3, SMPDL3B, SNAP25, SNAPC5, SNAPIN, SNAR-G1, SNHG10, SNHG12, SNHG15, SNHG20, SNHG3, SNHG5, SNHG6, SNRNP27, SNRNP40, SNRNP48, SNRNP70, SNRPA, SNRPA1, SNRPB,
SNRPB2, SNRPD2, SNRPF, SNRPN, SNTB2, SNX11, SNX17, SOCS1, SOD1, SOX2-OT, SOX4, SPA17, SPAG5, SPAG5-AS1, SPATA24, SPATA6, SPC24, SPC25, SPRY1, SPRYD3, SPRYD4, SPTLC1, SREK1IP1, SRF, SRFBP1,
SRP14, SRP19, SRSF3, SRSF7, SSR3, STAMBP, STAP2, STARD3NL, STAT2, STEAP1B, STK17B, STMN1, STRIP2, STX18, STX7, STXBP3, SUB1, SUMO2, SUPT16H, SUPT4H1, SURF6, SUZ12, SVIP, SWT1, SYAP1,
SYCE3, SYTL1, SZT2, TADA1, TAF11, TAF6L, TATDN3, TBC1D22B, TBCCD1, TBCD, TCP11L1, TCTA, TCTN2, TCTN3, TDP1, TDRKH, TEKT3, TENT5C, TESMIN, TFAP2A, TFDP2, THAP1, THAP5, THRAP3, THUMPD1,
TIAL1, TIMM44, TIMM9, TIMP4, TINF2, TIPIN, TK1, TLCD5, TLE6, TMED2, TMED7, TMED7-TICAM2, TMEM101, TMEM102, TMEM116, TMEM120A, TMEM128, TMEM129, TMEM135, TMEM14C, TMEM161A, TMEM167A, TMEM167B, TMEM192, TMEM222,
TMEM35A, TMEM39A, TMEM41A, TMEM42, TMEM52, TMEM53, TMEM59, TMEM63C, TMEM69, TMEM79, TMEM8B, TMEM9, TMEM94, TMEM97, TMPO, TMPRSS13, TMSB15B, TMSB4X, TNFRSF10D, TNFSF9, TOMM22, TOMM70, TOR2A, TPD52L2, TPM2,
TPST1, TPX2, TRA2A, TRAFD1, TRAPPC11, TRAPPC2L, TRAPPC4, TRAPPC6B, TRAPPC8, TRIL, TRIM62, TRIM68, TRIP4, TRMT1, TRMT10C, TRMT1L, TROAP, TSC1, TSC22D4, TSGA10IP, TSLIG3B, TSN, TSPAN19, TSPAN3, TSPAN4,
TTBK2, TTC23, TTC39B, TTI1, TTK, TTLL13, TUBA1A, TUFM, TULP3, TUT1, TVP23B, TXNDC16, TXNIP, TYW1, TYW1B, U2AF1, U2SURP, UBA2, UBA52, UBB, UBE2B, UBE2F, UBE2F-SCLY, UBE2G1, UBE2T,
UBL5, UBOX5, UBR2, UCHL1, UEVLD, UFL1, UFSP2, UGDH, UIMC1, UNK, UPRT, UROD, USP14, USP15, USP3, USP30, USP39, USP44, USPL1, UXT, VAC14, VAMP4, VASP, VAT1, VBP1,
VCF1, VCP, VEZT, VIRMA, VMP1, VPS25, VPS26C, VPS29, VPS33A, VPS4B, VPS72, VPS8, VRK1, VRK3, VWA5A, WAPL, WARS1, WARS2, WASHC2A, WASHC3, WASL, WBP2, WBP4, WDFY1, WDPCP,
WDR1, WDR25, WDR31, WDR36, WDR53, WDR70, WDR87, WRAP73, WRNIP1, WWOX, XPR1, XRCC3, XRCC4, XRN1, YDJC, YIPF1, YIPF2, YIPF4, YJU2, YTHDC1, YTHDF2, ZBED5, ZBTB11, ZBTB26, ZBTB3,
ZBTB40, ZC2HC1A, ZCCHC4, ZCCHC8, ZCCHC9, ZDHHC13, ZDHHC9, ZER1, ZFAND2A, ZFAND4, ZFAND5, ZFAND6, ZFPL1, ZFYVE26, ZKSCAN3, ZMAT4, ZMPSTE24, ZMYM1, ZMYM2, ZMYM5, ZMYND8, ZNF107, ZNF132, ZNF138, ZNF140,
ZNF17, ZNF174, ZNF184, ZNF195, ZNF20, ZNF205, ZNF207, ZNF211, ZNF239, ZNF250, ZNF253, ZNF267, ZNF273, ZNF280D, ZNF3, ZNF300, ZNF331, ZNF335, ZNF354A, ZNF367, ZNF397, ZNF408, ZNF417, ZNF419, ZNF426,
ZNF429, ZNF43, ZNF430, ZNF431, ZNF432, ZNF44, ZNF441, ZNF443, ZNF470, ZNF474, ZNF486, ZNF490, ZNF493, ZNF506, ZNF519, ZNF526, ZNF530, ZNF552, ZNF563, ZNF564, ZNF595, ZNF611, ZNF626, ZNF627, ZNF629,
ZNF669, ZNF675, ZNF678, ZNF681, ZNF682, ZNF695, ZNF700, ZNF708, ZNF709, ZNF714, ZNF724, ZNF737, ZNF738, ZNF749, ZNF766, ZNF772, ZNF773, ZNF774, ZNF776, ZNF785, ZNF788P, ZNF799, ZNF813, ZNF814, ZNF826P,
ZNF841, ZNF85, ZNF876P, ZNF878, ZNF90, ZNF91, ZNF92, ZNF93, ZNHIT3, ZSCAN32, ZSWIM1, ZSWIM3, ZWINT

Experiment (factor, cell type, genome): SP1 H1HESC HG19
